Organism: Drosophila melanogaster
Source: FlyEnrichr library GO Biological Process GeneRIF Predicted zscore
Set type: genes predicted for the term from their co-expression with genes already linked to it

Genes (41):
- alpha-Cat (alpha Catenin)
- Ask1 (Apoptotic signal-regulating kinase 1)
- Atg7 (Autophagy-related 7)
- Btk (Bruton tyrosine kinase)
- CG3632 (uncharacterized protein)
- Cip4 (Cdc42-interacting protein 4)
- ck (crinkled)
- dia (diaphanous)
- dlp (dally-like)
- Dredd (Death related ced-3/Nedd2-like caspase)
- EcR (Ecdysone receptor)
- Egfr (Epidermal growth factor receptor)
- Eph (Eph receptor tyrosine kinase)
- Ephrin (ephrin)
- exd (extradenticle)
- fz (frizzled)
- fz2 (frizzled 2)
- Gli (Gliotactin)
- hid (head involution defective)
- IKKepsilon (I-kappaB kinase epsilon)
- Inx2 (Innexin 2)
- Inx3 (Innexin 3)
- krz (kurtz)
- l(2)gl (lethal (2) giant larvae)
- loj (logjam)
- Mad (Mothers against dpp)
- mew (multiple edematous wings)
- mth (methuselah)
- myo (myoglianin)
- nuf (nuclear fallout)
- PlexA (Plexin A)
- Rac2 (Rac2)
- RNaseX25 (Ribonuclease X25)
- shg (shotgun)
- sinu (sinuous)
- sl (small wing)
- Stat92E (Signal-transducer and activator of transcription protein at 92E)
- stck (steamer duck)
- tkv (thickveins)
- Traf6 (TNF-receptor-associated factor 6)
- vari (varicose)

Set: negative regulation of immune response (GO:0050777)
